Organism: Homo sapiens
Source: Rat Genome Database disease ontology annotations
Evidence codes: EXP inferred from experiment; IAGP association of genotype and phenotype

Genes annotated directly (2):
- SHH (sonic hedgehog signaling molecule): IAGP PMID:18417549
- LMBR1 (limb development membrane protein 1): EXP from CTD; IAGP from ClinVar; IAGP from OMIM; 1 more

Disease: syndactyly type 4
A syndactyly characterized by complete bilateral syndactyly involving all digits 1 to 5 that has material basis in heterozygous mutation of a SHH regulatory element in intron 5 of the LMBR1 gene on chromosome 7q36.3.
Identifier: DOID:0111818
Synonyms: Haas type polysyndactyly; Haas type syndactyly; SD4; SDTY4; syndactyly type IV
Parent terms: is a autosomal dominant disease; is a syndactyly; is a polydactyly
